Organism: Mus musculus
Source: miEAA, miRWalk GO mature

microRNAs (2):
- mmu-miR-15a-5p
- mmu-miR-297a-5p

microRNA set: GO0001972 retinoic acid binding
